# calcium channel inhibitor activity

Organism: Macaca mulatta
Source: Gene Ontology annotations
Aspect: molecular function
Evidence codes: IBA biological aspect of ancestor; IEA electronic annotation

Binds to and stops, prevents, or reduces the activity of a calcium channel.

Genes annotated directly (2):
- SLC30A1 (solute carrier family 30 member 1): enables, IBA; IEA
- MCUB (mitochondrial calcium uniporter dominant negative subunit beta): enables, IBA; IEA

Genes annotated directly: enables, IEA (8):
FKBP1B, YWHAE, ITPR1, STX1A, PACSIN3, MICU1, PHPT1, GSTM4

Identifier: GO:0019855
Parent terms: is a calcium channel regulator activity; is a ion channel inhibitor activity
